Gene set: Chorea Acanthocytosis Syndrome
Species: Homo sapiens
Database: Harmonizome dataset DisGeNET Gene-Disease Associations
Link: https://www.disgenet.org/browser/0/1/0/C0393576
Set type: disease
Association: gene-disease associations curated from genetic association studies
Measurement: genetic association by data aggregation from genome-wide association and other genetic association studies

Genes (29):
- ACTB (actin beta)
- ATXN3 (ataxin 3)
- ATXN7 (ataxin 7)
- CACNA1A (calcium voltage-gated channel subunit alpha1 A)
- CRP (C-reactive protein)
- ELK3 (ETS transcription factor ELK3)
- EPHB1 (EPH receptor B1)
- ERAL1 (Era like 12S mitochondrial rRNA chaperone 1)
- ESR1 (estrogen receptor 1)
- GCH1 (GTP cyclohydrolase 1)
- JPH3 (junctophilin 3)
- KCNA1 (potassium voltage-gated channel subfamily A member 1)
- KCNA5 (potassium voltage-gated channel subfamily A member 5)
- KCNA6 (potassium voltage-gated channel subfamily A member 6)
- ORAI1 (ORAI calcium release-activated calcium modulator 1)
- PANK2 (pantothenate kinase 2)
- PIK3CA (phosphatidylinositol-4,5-bisphosphate 3-kinase catalytic subunit alpha)
- PIK3CB (phosphatidylinositol-4,5-bisphosphate 3-kinase catalytic subunit beta)
- PIK3CD (phosphatidylinositol-4,5-bisphosphate 3-kinase catalytic subunit delta)
- PIK3CG (phosphatidylinositol-4,5-bisphosphate 3-kinase catalytic subunit gamma)
- SELP (selectin P)
- SLC6A2 (solute carrier family 6 member 2)
- STIM1 (stromal interaction molecule 1)
- TAC1 (tachykinin precursor 1)
- TBP (TATA-box binding protein)
- TRAP
- VAMP8 (vesicle associated membrane protein 8)
- VPS13A (vacuolar protein sorting 13 homolog A)
- XK (X-linked Kx blood group antigen, Kell and VPS13A binding protein)
